Gene list: ecdysone metabolic process (GO:0008205)
Species: Drosophila melanogaster
Database: FlyEnrichr library GO Biological Process GeneRIF
Set type: genes linked to the term through PubMed papers that mention both

Genes (11):
- Imp (IGF-II mRNA-binding protein)
- ftz-f1 (ftz transcription factor 1)
- Syp (Syncrip)
- Gclc (Glutamate-cysteine ligase catalytic subunit)
- Sgs3 (Salivary gland secretion 3)
- EcR (Ecdysone receptor)
- DopEcR (Dopamine/Ecdysteroid receptor)
- Eip74EF (Ecdysone-induced protein 74EF)
- mir-125 (mir-125 stem loop)
- N (Notch)
- chinmo (Chronologically inappropriate morphogenesis)
